Organism: Xenopus laevis
Source: Alliance of Genome Resources disease annotations
Evidence codes: IEA electronic annotation

Associated genes (2):
- eif2b2.L (eukaryotic translation initiation factor 2B subunit beta L homeolog): implicated via orthology, IEA based on EIF2B2 (Hsa)
- eif2b2.S (eukaryotic translation initiation factor 2B subunit beta S homeolog): implicated via orthology, IEA based on EIF2B2 (Hsa)

Disease: leukoencephalopathy with vanishing white matter 2
A leukoencephalopathy with vanishing white matter that has material basis in homozygous or compound heterozygous mutation in the EIF2B2 gene on chromosome 14q24.
Identifier: DOID:0070373
Synonyms: VWM2
Parent terms: is a leukoencephalopathy with vanishing white matter
